Organism: Homo sapiens
Source: CellMarker 2.0
Tissue: Subcutaneous adipose tissue
Condition: normal

Marker genes (12):
- ANPEP (alanyl aminopeptidase, membrane): reported as CD13; experiment (PMID 20890444)
- CD34 (CD34 molecule): experiment (PMID 20890444)
- CD44 (CD44 molecule (IN blood group)): experiment (PMID 20890444)
- ENG (endoglin): experiment (PMID 28545230)
- ITGB1 (integrin subunit beta 1): reported as CD29; experiment (PMID 20890444)
- MME (membrane metalloendopeptidase): reported as CD10; experiment (PMID 24527391)
- NANOG (Nanog homeobox): experiment (PMID 28545230)
- PECAM1 (platelet and endothelial cell adhesion molecule 1): reported as CD31; experiment (PMID 20890444)
- POU5F1 (POU class 5 homeobox 1): reported as OCT4; experiment (PMID 28545230)
- SOX2 (SRY-box transcription factor 2): experiment (PMID 28545230)
- THBD (thrombomodulin): reported as CD141; experiment (PMID 24527391)
- THY1 (Thy-1 cell surface antigen): reported as CD90; experiment (PMID 28545230)

Cell type: Adipose-derived stem cell, Subcutaneous adipose tissue
Cell Ontology: CL:0000034
Papers: Transplantation of patient-derived adipose stem cells in YAC128 Huntington's disease transgenic mice. PLoS currents 2010 (PMID 20890444) | Identification of specific cell-surface markers of adipose-derived stem cells from subcutaneous and visceral fat depots. Stem cell reports 2014 (PMID 24527391) | NANOG Plays a Hierarchical Role in the Transcription Network Regulating the Pluripotency and Plasticity of Adipose Tissue-Derived Stem Cells. International journal of molecular sciences 2017 (PMID 28545230)
